# positive regulation of membrane invagination

Organism: Homo sapiens
Source: Harmonizome dataset GO Biological Process Annotations 2025
Set type: biological process
Association: gene-biological process associations from curated gene annotations
Measurement: association by literature curation

Genes (9):
- ANO6 (anoctamin 6)
- APPL2 (adaptor protein, phosphotyrosine interacting with PH domain and leucine zipper 2)
- C3 (complement C3)
- F2RL1 (F2R like trypsin receptor 1)
- NCKAP1L (NCK associated protein 1 like)
- PLCG2 (phospholipase C gamma 2)
- RAB31 (RAB31, member RAS oncogene family)
- STAP1 (signal transducing adaptor family member 1)
- TREM2 (triggering receptor expressed on myeloid cells 2)

Link: http://amigo.geneontology.org/amigo/term/GO:1905155
